GO term: positive regulation of protein import into nucleus
Species: Schizosaccharomyces pombe
Database: Gene Ontology annotations
Description: Any process that activates or increases the frequency, rate or extent of movement of proteins from the cytoplasm into the nucleus.
Identifier: GO:0042307
Synonyms: positive regulation of protein import into cell nucleus; positive regulation of protein transport from cytoplasm to nucleus; positive regulation of protein-nucleus import; up regulation of protein import into nucleus; up-regulation of protein import into nucleus; upregulation of protein import into nucleus
Parent terms: is a regulation of protein import into nucleus; is a positive regulation of nucleocytoplasmic transport; is a positive regulation of intracellular protein transport; is a positive regulation of protein localization to nucleus
Regulates: positively regulates protein import into nucleus
Aspect: biological process
Evidence codes: IMP mutant phenotype

Genes annotated directly (3):
- cdc2 (cyclin-dependent protein kinase Cdk1/Cdc2): involved in, IMP PMID:10485849
- ras1 (GTPase Ras1): involved in, IMP (has input rpn501) PMID:12553909; IMP (has input rpn502) PMID:12553909
- sty1 (mitogen-activated protein kinase Sty1): involved in, IMP (has input pap1; part of response to oxidative stress) PMID:9585505
